Organism: Homo sapiens
Source: Harmonizome dataset Pathway Commons Protein-Protein Interactions
Set type: interacting protein
Association: protein-protein associations from low-throughput or high-throughput protein-protein interaction data
Measurement: association by data aggregation

Genes (1):
BAG3

Set: OR8H2
olfactory receptor, family 8, subfamily H, member 2. Olfactory receptors interact with odorant molecules in the nose, to initiate a neuronal response that triggers the perception of a smell. The olfactory receptor proteins are members of a large family of G-protein-coupled receptors (GPCR) arising from single coding-exon genes. Olfactory receptors share a 7-transmembrane domain structure with many neurotransmitter and hormone receptors and are responsible for the recognition and G protein-mediated transduction of odorant signals. The olfactory receptor gene family is the largest in the genome. The nomenclature assigned to the olfactory receptor genes and proteins for this organism is independent of other organisms. [provided by RefSeq, Jul 2008] (NCBI Entrez Gene Database, 390151)
Link: http://www.ncbi.nlm.nih.gov/gene/390151
